GO term: UGG codon-amino acid adaptor activity
Species: Candida albicans SC5314
Database: Gene Ontology annotations
Description: A triplet codon-amino acid adaptor activity that recognizes a UGG codon.
Identifier: GO:0033416
Synonyms: TGG codon-amino acid adaptor activity
Parent terms: is a triplet codon-amino acid adaptor activity
Aspect: molecular function
Evidence codes: ISM sequence model

Genes annotated directly (2):
- tW(CCA)1 (tRNA-Trp): enables, ISM PMID:9023104
- tW(CCA)2 (tRNA-Trp): enables, ISM PMID:9023104
